Organism: Homo sapiens
Source: Probes & Drugs

Targets (60):
- HTR1F (5-hydroxytryptamine receptor 1F): biochemical pActivity 6.8
- ADRA1A (adrenoceptor alpha 1A): biochemical pActivity 8.16
- DRD3 (dopamine receptor D3): antagonist; biochemical pActivity 9.2; cellular pActivity 9.38
- LMNA (lamin A/C): biochemical pActivity 4.65
- DRD4 (dopamine receptor D4): antagonist; biochemical pActivity 9.5; cellular pActivity 9.2
- TSHR (thyroid stimulating hormone receptor): biochemical pActivity 5.6
- HTR7 (5-hydroxytryptamine receptor 7): inhibitor, antagonist; biochemical pActivity 7.5; cellular pActivity 6.96
- HTR1D (5-hydroxytryptamine receptor 1D): antagonist; biochemical pActivity 5.75
- DRD5 (dopamine receptor D5): antagonist; biochemical pActivity 5.3
- SLC6A4 (solute carrier family 6 member 4): biochemical pActivity 8.07
- RECQL (RecQ like helicase): biochemical pActivity 5.2
- SLC22A1 (solute carrier family 22 member 1): biochemical pActivity 7.5
- BLM (BLM RecQ like helicase): biochemical pActivity 8.96
- HTR1E (5-hydroxytryptamine receptor 1E): biochemical pActivity 5.3
- HRH1 (histamine receptor H1): biochemical pActivity 5.85; cellular pActivity 5.54
- SIGMAR1 (sigma receptor chaperone 1): biochemical pActivity 6.02
- SCN1A (sodium voltage-gated channel alpha subunit 1): biochemical pActivity 6.22
- DRD2 (dopamine receptor D2): antagonist; biochemical pActivity 9.86; cellular pActivity 9.26
- ADRA1D (adrenoceptor alpha 1D): biochemical pActivity 8.16
- HTR5A (5-hydroxytryptamine receptor 5A): biochemical pActivity 4.2
- CYP2C19 (cytochrome P450 family 2 subfamily C member 19): biochemical pActivity 5.2
- OPRM1 (opioid receptor mu 1): biochemical pActivity 6.02
- KCNH2 (potassium voltage-gated channel subfamily H member 2): biochemical pActivity 6.66
- CHRM2 (cholinergic receptor muscarinic 2): biochemical pActivity 5.57; cellular pActivity 5.22
- PMP22 (peripheral myelin protein 22): biochemical pActivity 4.07
- DRD1 (dopamine receptor D1): antagonist; biochemical pActivity 6.7
- ADRA2A (adrenoceptor alpha 2A): biochemical pActivity 4.77; cellular pActivity 5.68
- ADRA2C (adrenoceptor alpha 2C): biochemical pActivity 6.43
- CYP2D6 (cytochrome P450 family 2 subfamily D member 6 (gene/pseudogene)): biochemical pActivity 5.8
- CHRM3 (cholinergic receptor muscarinic 3): biochemical pActivity 4.3
- CYP1A2 (cytochrome P450 family 1 subfamily A member 2): biochemical pActivity 4.8
- HIF1A (hypoxia inducible factor 1 subunit alpha): biochemical pActivity 5.1
- HTR2B (5-hydroxytryptamine receptor 2B): antagonist; biochemical pActivity 6.2; cellular pActivity 5.59
- HTR1A (5-hydroxytryptamine receptor 1A): inhibitor, antagonist; biochemical pActivity 7.75; cellular pActivity 7.76
- SLC6A3 (solute carrier family 6 member 3): biochemical pActivity 5.14
- MAPK1 (mitogen-activated protein kinase 1): biochemical pActivity 5.5
- HTR1B (5-hydroxytryptamine receptor 1B): biochemical pActivity 6.8
- HTR6 (5-hydroxytryptamine receptor 6): inhibitor, antagonist; biochemical pActivity 5.8
- GMNN (geminin DNA replication inhibitor): biochemical pActivity 4.85
- SCN2A (sodium voltage-gated channel alpha subunit 2): biochemical pActivity 6.22
- NPSR1 (neuropeptide S receptor 1): biochemical pActivity 5.0
- CHRM1 (cholinergic receptor muscarinic 1): biochemical pActivity 4.3
- CHRM5 (cholinergic receptor muscarinic 5): biochemical pActivity 4.3
- ADRA1B (adrenoceptor alpha 1B): biochemical pActivity 8.16
- CHRM4 (cholinergic receptor muscarinic 4): biochemical pActivity 4.3
- HTR5BP (5-hydroxytryptamine receptor 5B, pseudogene): biochemical pActivity 6.0
- HTR3A (5-hydroxytryptamine receptor 3A): biochemical pActivity 6.0
- HTR2A (5-hydroxytryptamine receptor 2A): inhibitor, antagonist; biochemical pActivity 8.6; cellular pActivity 8.54
- LEF: biochemical pActivity 5.1
- CSN2 (casein beta): biochemical pActivity 8.81
- SLC18A3 (solute carrier family 18 member A3): biochemical pActivity 5.99
- HTR2C (5-hydroxytryptamine receptor 2C): biochemical pActivity 9.0
- HLA-A (major histocompatibility complex, class I, A): biochemical pActivity 5.6
- ADRB1 (adrenoceptor beta 1): biochemical pActivity 5.55
- CYP3A4 (cytochrome P450 family 3 subfamily A member 4): biochemical pActivity 5.0
- FFP: biochemical pActivity 4.4
- HRH3 (histamine receptor H3): biochemical pActivity 5.04
- ADRA2B (adrenoceptor alpha 2B): biochemical pActivity 6.87
- SCN3A (sodium voltage-gated channel alpha subunit 3): biochemical pActivity 6.22
- AMPC: biochemical pActivity 4.75

Compound: SPIPERONE
